Gene set: bid
Organism: Homo sapiens
Source: Harmonizome dataset GeneRIF Biological Term Annotations
Set type: biological term
Association: gene-biological term associations from literature-supported statements describing functions of genes
Measurement: association by literature curation
BH3 interacting domain death agonist. This gene encodes a death agonist that heterodimerizes with either agonist BAX or antagonist BCL2. The encoded protein is a member of the BCL-2 family of cell death regulators. It is a mediator of mitochondrial damage induced by caspase-8 (CASP8); CASP8 cleaves this encoded protein, and the COOH-terminal part translocates to mitochondria where it triggers cytochrome c release. Multiple alternatively spliced transcript variants have been found, but the full-length nature of some variants has not been defined. [provided by RefSeq, Jul 2008] (NCBI Entrez Gene Database, 637)

Genes (63):
- BCL2A1 (BCL2 related protein A1)
- BCL2 (BCL2 apoptosis regulator)
- RPA1 (replication protein A1)
- BCL2L1 (BCL2 like 1)
- F2 (coagulation factor II, thrombin)
- YWHAB (tyrosine 3-monooxygenase/tryptophan 5-monooxygenase activation protein beta)
- CSNK2A1 (casein kinase 2 alpha 1)
- ERCC4 (ERCC excision repair 4, endonuclease catalytic subunit)
- GZMB (granzyme B)
- BBC3 (BCL2 binding component 3)
- ATR (ATR checkpoint kinase)
- KAT2B (lysine acetyltransferase 2B)
- TP53 (tumor protein p53)
- TNFRSF10A (TNF receptor superfamily member 10a)
- CTSD (cathepsin D)
- PRKCE (protein kinase C epsilon)
- FADD (Fas associated via death domain)
- CASP10 (caspase 10)
- HIF1A (hypoxia inducible factor 1 subunit alpha)
- CTSB (cathepsin B)
- FOXL2 (forkhead box L2)
- ADORA2A (adenosine A2a receptor)
- COX7B (cytochrome c oxidase subunit 7B)
- GZMA (granzyme A)
- PGR (progesterone receptor)
- MAPK8 (mitogen-activated protein kinase 8)
- MCL1 (MCL1 apoptosis regulator, BCL2 family member)
- BAX (BCL2 associated X, apoptosis regulator)
- CASP3 (caspase 3)
- YWHAQ (tyrosine 3-monooxygenase/tryptophan 5-monooxygenase activation protein theta)
- APAF1 (apoptotic peptidase activating factor 1)
- BRAF (B-Raf proto-oncogene, serine/threonine kinase)
- MTCH2 (mitochondrial carrier 2)
- FAS (Fas cell surface death receptor)
- MDM2 (MDM2 proto-oncogene)
- XIAP (X-linked inhibitor of apoptosis)
- BAK1 (BCL2 antagonist/killer 1)
- CASP2 (caspase 2)
- BCL2L2 (BCL2 like 2)
- TNFSF10 (TNF superfamily member 10)
- GLI1 (GLI family zinc finger 1)
- CYCS (cytochrome c, somatic)
- ENDOG (endonuclease G)
- PARP1 (poly(ADP-ribose) polymerase 1)
- BMF (Bcl2 modifying factor)
- AKT1 (AKT serine/threonine kinase 1)
- HRK (harakiri, BCL2 interacting protein)
- CASP8 (caspase 8)
- BID (BH3 interacting domain death agonist)
- MICAL3 (microtubule associated monooxygenase, calponin and LIM domain containing 3)
- CCL2 (C-C motif chemokine ligand 2)
- BCL2L11 (BCL2 like 11)
- GNLY (granulysin)
- CD40 (CD40 molecule)
- TNF (tumor necrosis factor)
- ST13 (ST13 Hsp70 interacting protein)
- BAD (BCL2 associated agonist of cell death)
- CASP9 (caspase 9)
- RTN3 (reticulon 3)
- BIRC5 (baculoviral IAP repeat containing 5)
- TADA3 (transcriptional adaptor 3)
- CFLAR (CASP8 and FADD like apoptosis regulator)
- COX6C (cytochrome c oxidase subunit 6C)
